LDB1 (LIM domain binding 1)
Homo sapiens, RegNetwork

Targets (19):
ESR1, TCF3, LMO2, ATXN1, LMO3, SSBP3, SSBP2, SSBP4, LMX1A, LMO4, RLIM, SSBP1, LHX3, LMX1B, TOLLIP, BMP7, CTDSP1, LMO1, ISL1
